IL17RE
Homo sapiens, Harmonizome dataset Pathway Commons Protein-Protein Interactions

interleukin 17 receptor E. This gene encodes a transmembrane protein that functions as the receptor for interleukin-17C. The encoded protein signals to downstream components of the mitogen activated protein kinase (MAPK) pathway. Activity of this protein is important in the immune response to bacterial pathogens. Alternatively spliced transcript variants have been described for this gene. [provided by RefSeq, Sep 2013] (NCBI Entrez Gene Database, 132014)

Link: http://www.ncbi.nlm.nih.gov/gene/132014
Set type: interacting protein
Association: protein-protein associations from low-throughput or high-throughput protein-protein interaction data
Measurement: association by data aggregation

Genes (1):
IL17RA
